Organism: Homo sapiens
Source: Harmonizome dataset Reactome Pathways 2014
Set type: pathway

Genes (13):
- AKT1 (AKT serine/threonine kinase 1)
- AKT2 (AKT serine/threonine kinase 2)
- AKT3 (AKT serine/threonine kinase 3)
- ERBB2 (erb-b2 receptor tyrosine kinase 2)
- ERBB3 (erb-b2 receptor tyrosine kinase 3)
- NRG1 (neuregulin 1)
- NRG2 (neuregulin 2)
- RNF41 (ring finger protein 41)
- RPS27A (ribosomal protein S27a)
- UBA52 (ubiquitin A-52 residue ribosomal protein fusion product 1)
- UBB (ubiquitin B)
- UBC (ubiquitin C)
- USP8 (ubiquitin specific peptidase 8)

Set: Downregulation of ERBB2:ERBB3 signaling
Link: http://www.reactome.org/PathwayBrowser/#/R-HSA-1358803
